chromosome segregation
Drosophila melanogaster, Gene Ontology annotations

The process in which genetic material, in the form of chromosomes, is organized into specific structures and then physically separated and apportioned to two or more sets. In eukaryotes, chromosome segregation begins with the condensation of chromosomes, includes chromosome separation, and ends when chromosomes have completed movement to the spindle poles.

Identifier: GO:0007059
Synonyms: chromosome division
Parent terms: is a cell cycle process
Child terms with annotated genes: spindle assembly (75); chromosome separation (11); nuclear chromosome segregation (162)
Aspect: biological process
Evidence codes: IBA biological aspect of ancestor; IDA direct assay; IEA electronic annotation; IGI genetic interaction; IMP mutant phenotype; NAS non-traceable author statement; TAS traceable author statement

Genes annotated directly (33):
- 14-3-3zeta (14-3-3zeta): involved in, IMP PMID:11682604
- Cenp-C (Centromeric protein-C): involved in, IMP PMID:17534428
- Chro (Chromator): involved in, IMP PMID:19632217
- cid (centromere identifier): involved in, IMP PMID:17534428
- Dp1 (Dodeca-satellite-binding protein 1): involved in, IMP PMID:15380062
- Eb1 (Eb1): involved in, IDA PMID:12213835
- fbl (fumble): involved in, IMP PMID:11238410
- flw (flapwing): involved in, IMP PMID:17306545
- Klp3A (Kinesin-like protein at 3A): involved in, IMP PMID:14528012
- Klp67A (Kinesin-like protein at 67A): involved in, IMP PMID:20814910
- Kmn1 (kinetochore Mis12-Ndc80 network component 1): involved in, IMP PMID:17534428
- Kmn2 (kinetochore Mis12-Ndc80 network component 2): involved in, NAS PMID:17333235
- mars (mars): involved in, IGI with Tlk PMID:19486529; IBA
- mats (mob as tumor suppressor): involved in, IMP PMID:18245354
- Mis12 (Mis12): involved in, IMP PMID:17534428
- mtm (myotubularin): involved in, IMP PMID:17306545
- mts (microtubule star): involved in, IMP PMID:17306545
- Naa60 (N(alpha)-acetyltransferase 60): involved in, IMP PMID:21750686; IBA
- ncd (non-claret disjunctional): involved in, IMP PMID:18957509
- Ndc80 (Ndc80): involved in, NAS PMID:17333235; IMP PMID:17534428
- neb (nebbish): involved in, TAS PMID:10656772
- Nnf1a (Nnf1a): involved in, IGI with Nnf1b PMID:17534428
- Nnf1b (Nnf1b): involved in, IGI with Nnf1a PMID:17534428
- Nuf2 (Nuf2): involved in, NAS PMID:17333235; IMP PMID:17534428
- ord (orientation disruptor): involved in, IMP PMID:9055083
- pds5 (precocious dissociation of sisters 5): involved in, IMP PMID:16207752
- Pp1-87B (Protein phosphatase 1 at 87B): involved in, IMP PMID:17306545
- Pp2A-29B (Protein phosphatase 2A at 29B): involved in, IMP PMID:17306545
- Rrp6 (Rrp6): involved in, IMP PMID:19225159
- Spc25 (Spc25): involved in, NAS PMID:17333235; IMP PMID:17534428; IMP PMID:17895365
- Tlk (Tousled-like kinase): involved in, IGI with mars PMID:19486529; IBA
- Top1 (Topoisomerase 1): involved in, IMP PMID:10885744; IBA; IEA
- wdb (widerborst): involved in, IMP PMID:17306545

Genes annotated directly: involved in, IBA (5):
- Nek2 (Nek2)
- Mps1 (Monopolar spindle 1)
- sds22 (sds22)
- nudE (nudE)
- Det (Deterin)

Complexes and other annotated entities (1):
- NDC80 complex: involved in, NAS PMID:17333235

Further genes annotated to more specific terms (159):
Aladin, Arl8, aub, aurB, aust, Axs, ball, barr, bel, bond, borr, btv, c(3)G, cal1, Cap-D2, Cap-D3, Cap-G, Cap-H2, CG13137, CG15306, CG18190, CG2955, CG32371, CG3437, CG42399,
chb, Cks30A, cmet, cona, corolla, cort, corto, crb, cup, CycA, CycB, DCTN1-p150, DCTN2-p50, dgt2, dgt3, dgt4, dgt5, dgt6, Dhc98D, dia, east, Fancd2, feo, Fign, galla-1,
gammaTub23C, gammaTub37C, glu, grau, Grip128, Grip163, Grip71, Grip75, Grip84, Grip91, grp, His3.3A, His3.3B, Hmr, Incenp, Invadolysin, Kat60, kl-2, Klp10A, Klp61F, larp, Lhr, Lis-1, luna, lwr,
Mad1, mei-218, mei-38, mei-41, mei-9, mei-S332, Mer, mgr, Mgtor, Mink, mod(mdg4), mop, MRG15, msd1, msd5, msps, mst, Mst27D, mtrm, mud, mus301, mus304, mus312, Mzt1, narya,
nenya, Nipped-B, nod, nsl1, Orc2, Orc5, pav, pbl, ph-p, pim, polo, pont, Pp1-Y1, Pp1-Y2, PpD5, PpD6, PpN58A, prod, RacGAP84C, RanGAP, RecQ5, rod, Rok, Rpn10, SA1,
sau, Skel, Slbp, sls, SMC2, sofe, spas, Spc105R, spn-E, SRPK, Sse, ssp2, Su(var)2-HP2, sub, Synd, t-Grip128, t-Grip84, t-Grip91, tef, thr, Top2, Topors, tum, tws, uno,
vas, Vhl, vilya, wac, Wee1, wisp, wrd, Yeti, Zw10
